Organism: Homo sapiens
Source: Harmonizome dataset DISEASES Text-mining Gene-Disease Association Evidence Scores 2025
Set type: disease
Association: gene-disease associations from automated text-mining of biomedical literature
Measurement: association by text-mining

Genes (35):
SLC5A2, SLC5A1, MRAP, DPP4, CRP, ECM1, INS, GCG, GLP1R, TNF, CD4, SLC2A2, WDR11, CDKN2A, ALB, SI, MGAM, ACE, IL1A, GPT, IL17A, IL1B, PRICKLE4, PDPN, SLC5A10,
PRICKLE3, IL6, TP53, CLEC7A, SLC5A9, HLA-B, POLR2B, CPN1, CD8A, SLC5A11

Gene set: Balanitis
